Relations of Homo sapiens SLC35B1 in curated interaction databases, through Pathway Commons

SLC35B1 interacts with ANAPC11 (BioGRID) [PMID 35271311]; APP (BioGRID) [PMID 21832049]; AQP6 (IntAct/BioGRID) [PMID 32296183]; ARL13B (IntAct/BioGRID) [PMID 32296183]; BNIP3 (IntAct/BioGRID) [PMID 32296183]; BRD4 (IntAct) [PMID 22761572]; CCDC107 (IntAct/BioGRID) [PMID 32296183]; CD74 (IntAct/BioGRID) [PMID 32296183]; CD79A (IntAct/BioGRID) [PMID 32296183]; CREB3L1 (IntAct/BioGRID) [PMID 32296183]; DRD2 (IntAct/BioGRID) [PMID 28298427]; FKBP8 (IntAct/BioGRID) [PMID 32296183]; FXYD3 (IntAct/BioGRID) [PMID 32296183]; FZD5 (IntAct/BioGRID) [PMID 32296183]; FZD7 (IntAct/BioGRID) [PMID 28298427]; GPR152 (IntAct/BioGRID) [PMID 32296183]; HNF4A (BIND) [PMID 14988562]; HRH1 (IntAct/BioGRID) [PMID 28298427]; MFF (IntAct/BioGRID) [PMID 32296183]; PCNA (IntAct) [PMID 26030842]; PDZK1IP1 (IntAct/BioGRID) [PMID 32296183]; PGRMC1 (BioGRID) [PMID 35271311]; PGRMC2 (BioGRID) [PMID 35271311]; PTPN5 (IntAct/BioGRID) [PMID 32296183]; TCERG1 (BioGRID) [PMID 35271311].
SLC35B1 interacts with VAPA (IntAct/BioGRID) [PMID 32296183]; VSIR (IntAct/BioGRID) [PMID 32296183].